Organism: Homo sapiens
Source: Enrichr library Rare Diseases GeneRIF Gene Lists
Set type: genes associated with a disease
Resource: https://www.ncbi.nlm.nih.gov/gene/about-generif

Genes (55):
THPO, IL10, SERPINE1, RPS6KB1, RPS19, TFRC, RNF168, AMH, HBG2, HLA-B, RPS10, RPS28, RPSA, TSR2, RPS24, CXCL8, RPS29, EGR1, RPS15A, RPL35A, GATA2, HLA-A, FUT1, CD34, RPS27,
FLVCR1, FLI1, BAMBI, RPS17, TP53, TGFB1, RPS26, ZAP70, RPL26, RPS16, KLF1, DYSF, TNF, GATA1, RPL15, BCAT1, RPL5, IL2RA, STAT3, RPL11, EPO, PIM1, HLA-DRB1, COL3A1, PRMT3,
RPS14, RPL27, RPL31, HLA-DQB1, IL6

Gene list: Pure red cell aplasia
